Organism: Homo sapiens
Source: miEAA, NPInter mature

microRNAs (12):
hsa-miR-1271-5p hsa-miR-300 hsa-miR-30a-3p hsa-miR-30b-3p hsa-miR-30c-1-3p hsa-miR-30d-3p hsa-miR-32-3p hsa-miR-381-3p hsa-miR-616-3p hsa-miR-641 hsa-miR-935 hsa-miR-96-3p

microRNA set: TRDN
